Disease: chronic asthma
Species: Rattus norvegicus
Database: Rat Genome Database disease ontology annotations
Description: An asthma that is characterized by the development of persistent airway inflammation and recurrent attacks of breathlessness and wheezing, which vary in severity and frequency.
Identifier: DOID:0080809
Synonyms: chronic obstructive asthma; chronic obstructive asthma with acute exacerbation; chronic obstructive asthma with status asthmaticus
Parent terms: is a asthma
Child terms with annotated genes: extrinsic asthma (57); childhood-onset asthma (27); nocturnal asthma (2); cough variant asthma (3); adult-onset asthma (1); intrinsic asthma (56)
Evidence codes: IMP mutant phenotype; ISO sequence orthology

Genes annotated directly (2):
- Ngf (nerve growth factor): treatment, IMP PMID:30681402
- Pgap3 (post-GPI attachment to proteins phospholipase 3): ISO PMID:32795586

Further genes annotated to more specific terms (109):
- Trpv2 (transient receptor potential cation channel, subfamily V, member 2)
- Trpv5 (transient receptor potential cation channel, subfamily V, member 5)
- Cysltr1 (cysteinyl leukotriene receptor 1)
- Herc2 (HECT and RLD domain containing E3 ubiquitin protein ligase 2)
- Pcdh1 (protocadherin 1)
- Ptger2 (prostaglandin E receptor 2)
- RT1-Ba (RT1 class II, locus Ba)
- Hlx (H2.0-like homeobox)
- Il25 (interleukin 25)
- Bcl2 (BCL2, apoptosis regulator)
- RT1-DOa (RT1 class II, locus DOa)
- Glcci1 (glucocorticoid induced 1)
- Ptgs1 (prostaglandin-endoperoxide synthase 1)
- Il4 (interleukin 4)
- Ccr3 (C-C motif chemokine receptor 3)
- Slc2a10 (solute carrier family 2 member 10)
- Trpa1<em1Gne>
- Hspa1b (heat shock protein family A (Hsp70) member 1B)
- Adrb2 (adrenoceptor beta 2)
- Ccl5 (C-C motif chemokine ligand 5)
- Il7r (interleukin 7 receptor)
- Prkca (protein kinase C, alpha)
- Hspa1a (heat shock protein family A (Hsp70) member 1A)
- Pla2g4a (phospholipase A2 group 4A)
- Tenm3 (teneurin transmembrane protein 3)
- Timd4 (T-cell immunoglobulin and mucin domain containing 4)
- Lrrc3c (leucine rich repeat containing 3C)
- Trpv4 (transient receptor potential cation channel, subfamily V, member 4)
- Chit1 (chitinase 1)
- RT1-Db1 (RT1 class II, locus Db1)
- Gc (vitamin D binding protein)
- Il1rl1 (interleukin 1 receptor-like 1)
- Il6 (interleukin 6)
- Faslg (Fas ligand)
- Ltc4s (leukotriene C4 synthase)
- Spink5 (serine peptidase inhibitor, Kazal type 5)
- Ager (advanced glycosylation end product-specific receptor)
- Cyp27b1 (cytochrome P450, family 27, subfamily b, polypeptide 1)
- Wdr36 (WD repeat domain 36)
- Epx (eosinophil peroxidase)
- Tbx21 (T-box transcription factor 21)
- Tnc (tenascin C)
- Dennd1b (DENN domain containing 1B)
- Tbxa2r (thromboxane A2 receptor)
- Ctnna3 (catenin alpha 3)
- Ccl26 (C-C motif chemokine ligand 26)
- Adcy9 (adenylate cyclase 9)
- RT1-Ha (RT1 class II, locus Ha)
- Cdhr3 (cadherin-related family member 3)
- Npsr1 (neuropeptide S receptor 1)
- Zpbp2 (zona pellucida binding protein 2)
- Ptger4 (prostaglandin E receptor 4)
- Il13 (interleukin 13)
- Tacr1 (tachykinin receptor 1)
- Edn1 (endothelin 1)
- Cdh17 (cadherin 17)
- Sema3d (semaphorin 3D)
- Ptger3 (prostaglandin E receptor 3)
- Ptgs2 (prostaglandin-endoperoxide synthase 2)
- Nos1 (nitric oxide synthase 1)
- Il17a (interleukin 17A)
- Il5 (interleukin 5)
- RT1-Hb-ps1 (RT1 class II, locus Hb, pseudogene 1)
- Nos3 (nitric oxide synthase 3)
- Cacng6 (calcium voltage-gated channel auxiliary subunit gamma 6)
- RT1-Bb (RT1 class II, locus Bb)
- Dnah11 (dynein, axonemal, heavy chain 11)
- Trem1 (triggering receptor expressed on myeloid cells 1)
- Ptger1 (prostaglandin E receptor 1)
- Il17f (interleukin 17F)
- RT1-S3 (RT1 class Ib, locus S3)
- Ms4a2 (membrane spanning 4-domains A2)
- Postn (periostin)
- Ptgir (prostaglandin I2 receptor)
- Acsl3 (acyl-CoA synthetase long-chain family member 3)
- Il23a (interleukin 23 subunit alpha)
- Il33 (interleukin 33)
- Rnase3 (ribonuclease A family member 3)
- Trpa1 (transient receptor potential cation channel, subfamily A, member 1)
- Fas (Fas cell surface death receptor)
- Tnf (tumor necrosis factor)
- Ikzf3 (IKAROS family zinc finger 3)
- Nfkbia (NFKB inhibitor alpha)
- RT1-A2 (RT1 class Ia, locus A2)
- Tac1 (tachykinin, precursor 1)
- Ppia (peptidylprolyl isomerase A)
- Alox5 (arachidonate 5-lipoxygenase)
- Prkd1 (protein kinase D1)
- Ptgdr2 (prostaglandin D2 receptor 2)
- RT1-B (RT1 class II, locus B)
- Lpcat1 (lysophosphatidylcholine acyltransferase 1)
- Flg (filaggrin)
- Vdr (vitamin D receptor)
- Ifngr2 (interferon gamma receptor 2)
- Stip1 (stress-induced phosphoprotein 1)
- Fancc (FA complementation group C)
- Ptgdr (prostaglandin D2 receptor)
- Nos2 (nitric oxide synthase 2)
- Pkdcc (protein kinase domain containing, cytoplasmic)
- Rcbtb1 (RCC1 and BTB domain containing protein 1)
- Tap2 (transporter 2, ATP binding cassette subfamily B member)
- Trpv1 (transient receptor potential cation channel, subfamily V, member 1)
- Cysltr2 (cysteinyl leukotriene receptor 2)
- Phf11 (PHD finger protein 11)
- Rora (RAR-related orphan receptor A)
- Tgfb1 (transforming growth factor, beta 1)
- Hpgds (hematopoietic prostaglandin D synthase)
- Ormdl3 (ORMDL sphingolipid biosynthesis regulator 3)
- Cd86 (CD86 molecule)
